Organism: Saccharomyces cerevisiae S288C
Source: Gene Ontology annotations
Aspect: biological process
Evidence codes: IMP mutant phenotype

Genes annotated directly (1):
- ATG16 (Atg16p): involved in, IMP PMID:24485455

Further genes annotated to more specific terms (42):
ARL1 ATG1 ATG11 ATG12 ATG13 ATG17 ATG18 ATG2 ATG21 ATG23 ATG27 ATG29 ATG3 ATG31 ATG32 ATG36 ATG4 ATG41 ATG45 ATG5 ATG7 ATG8 ATG9 EMC6 HSV2
PHB1 PHB2 SEC18 SEC7 SHP1 TRS33 TRS85 VAC8 VPS1 VPS30 VPS34 VTC1 VTC2 VTC3 VTC4 YPT1 YPT6

GO term: autophagosome organization
A process that is carried out at the cellular level which results in the assembly, arrangement of constituent parts, or disassembly of an autophagosome.
Identifier: GO:1905037
Synonyms: autophagic vacuole organization
Parent terms: is a vacuole organization; part of macroautophagy
Child terms with annotated genes: autophagosome assembly (43); regulation of autophagosome size (1)
